Relations of Homo sapiens SYT7 in curated interaction databases, through Pathway Commons

SYT7 interacts with AP2A1 (HPRD) [PMID 7791877]; ARNT (BioGRID) [PMID 27684187]; CDH1 (BioGRID) [PMID 25468996]; CUL1 (BioGRID) [PMID 34237211]; ESR1 (IntAct/BioGRID) [PMID 31527615]; FERMT2 (IntAct) [PMID 31413325]; HRAS (BioGRID) [PMID 30639242]; INS (BioGRID) [PMID 32457219]; KRAS (BioGRID) [PMID 30639242]; MAPT (IntAct) [PMID 35063084]; MOV10 (BioGRID) [PMID 22658674]; NPM1 (IntAct/BioGRID) [PMID 30021884]; NRXN1 (HPRD) [PMID 8901523]; RARA (BioGRID) [PMID 30021884]; SENP2 (BioGRID) [PMID 29969578]; SIAH1 (IntAct/BioGRID) [PMID 25416956]; SKP2 (BioGRID) [PMID 34237211]; SMARCA2 (BioGRID) [PMID 31753913]; STX1A (HPRD) [PMID 7791877]; STX2 (HPRD) [PMID 7791877]; STX3 (HPRD) [PMID 7791877]; STX4 (HPRD) [PMID 7791877]; SYNCRIP (BioGRID/HPRD) [PMID 10734137].
SYT7 is in a complex with SUMO1 (CORUM) [PMID 21266332].